Organism: Drosophila melanogaster
Source: FlyEnrichr library GO Molecular Function 2018
Set type: genes annotated to a Gene Ontology molecular function

Genes (15):
Polr3B Polr2F Polr1D Polr3A Polr3K Polr3E Polr1C Polr2E Polr3D Polr3F Polr3C Polr2H Polr2L Polr2K Polr3I

Set: RNA polymerase III activity (GO:0001056)
